regulation of JUN kinase activity
Mus musculus, Gene Ontology annotations

Any process that modulates the frequency, rate or extent of JUN kinase activity.

Identifier: GO:0043506
Synonyms: regulation of JUNK activity
Parent terms: is a regulation of MAP kinase activity
Child terms with annotated genes: positive regulation of JUN kinase activity (34); negative regulation of JUN kinase activity (12)
Aspect: biological process
Evidence codes: IMP mutant phenotype

Genes annotated directly (1):
- Dtnbp1 (dystrobrevin binding protein 1): involved in, IMP PMID:19094965

Further genes annotated to more specific terms (46):
- Taok3 (TAO kinase 3)
- Nppa (natriuretic peptide type A)
- Il1b (interleukin 1 beta)
- Hipk3 (homeodomain interacting protein kinase 3)
- Sfrp5 (secreted frizzled-related sequence protein 5)
- Magi3 (membrane associated guanylate kinase, WW and PDZ domain containing 3)
- Map3k11 (mitogen-activated protein kinase kinase kinase 11)
- Tlr6 (toll-like receptor 6)
- Syk (spleen tyrosine kinase)
- Aida (axin interactor, dorsalization associated)
- Wnt5a (WNT family member 5A)
- Sfrp1 (secreted frizzled-related protein 1)
- Arhgef5 (Rho guanine nucleotide exchange factor 5)
- Tiam1 (T cell lymphoma invasion and metastasis 1)
- Fcer1a (Fc receptor, IgE, high affinity I, alpha polypeptide)
- Traf2 (TNF receptor-associated factor 2)
- Dusp10 (dual specificity phosphatase 10)
- Map3k7 (mitogen-activated protein kinase kinase kinase 7)
- Mapk8ip3 (mitogen-activated protein kinase 8 interacting protein 3)
- Map3k5 (mitogen-activated protein kinase kinase kinase 5)
- Vangl2 (VANGL planar cell polarity 2)
- Map3k4 (mitogen-activated protein kinase kinase kinase 4)
- Fgd4 (FYVE, RhoGEF and PH domain containing 4)
- Il1rn (interleukin 1 receptor antagonist)
- Pdcd4 (programmed cell death 4)
- Fzd8 (frizzled class receptor 8)
- Sfrp2 (secreted frizzled-related protein 2)
- Map4k2 (mitogen-activated protein kinase kinase kinase kinase 2)
- Ror2 (receptor tyrosine kinase-like orphan receptor 2)
- Dnaja1 (DnaJ heat shock protein family (Hsp40) member A1)
- Tirap (toll-interleukin 1 receptor (TIR) domain-containing adaptor protein)
- Mapk8ip1 (mitogen-activated protein kinase 8 interacting protein 1)
- Ager (advanced glycosylation end product-specific receptor)
- Trp73 (transformation related protein 73)
- Ptk2b (PTK2 protein tyrosine kinase 2 beta)
- Fzd5 (frizzled class receptor 5)
- Tnf (tumor necrosis factor)
- Sash1 (SAM and SH3 domain containing 1)
- Fgd2 (FYVE, RhoGEF and PH domain containing 2)
- Map3k1 (mitogen-activated protein kinase kinase kinase 1)
- Ighe (Immunoglobulin heavy constant epsilon)
- Axin1 (axin 1)
- Map3k10 (mitogen-activated protein kinase kinase kinase 10)
- Zeb2 (zinc finger E-box binding homeobox 2)
- Fzd4 (frizzled class receptor 4)
- Ptpn22 (protein tyrosine phosphatase, non-receptor type 22 (lymphoid))
